# nucleus organization

Organism: Rattus norvegicus
Source: Gene Ontology annotations
Aspect: biological process
Evidence codes: IBA biological aspect of ancestor; IEA electronic annotation; ISO sequence orthology

A process that is carried out at the cellular level which results in the assembly, arrangement of constituent parts, or disassembly of the nucleus.

Genes annotated directly (2):
- Prm2 (protamine 2): acts upstream of or within, ISO | involved in, IBA
- Syne2 (spectrin repeat containing nuclear envelope protein 2): involved in, IBA

Genes annotated directly: involved in, ISO (12):
- Chmp1b (charged multivesicular body protein 1B)
- Chmp2a (charged multivesicular body protein 2A)
- Chmp2b (charged multivesicular body protein 2B)
- Chmp3 (charged multivesicular body protein 3)
- Chmp4b (charged multivesicular body protein 4B)
- Chmp4c (charged multivesicular body protein 4C)
- Irag2 (inositol 1,4,5-triphosphate receptor associated 2)
- Plec (plectin)
- Ube2m (ubiquitin-conjugating enzyme E2M)
- Vps4a (vacuolar protein sorting 4 homolog A)
- Vps4b (vacuolar protein sorting 4 homolog B)
- Wdr73 (WD repeat domain 73)

Genes annotated directly: acts upstream of or within, ISO (11):
Armc2, Zmpste24, Chek1, Lemd3, Map7, Cfap43, Cfap44, Golm1, Lmna, Ccdc146, Prm1

Genes annotated directly: involved in, IEA; ISO (5):
- Bin1 (bridging integrator 1)
- Chmp1a (charged multivesicular body protein 1A)
- Chmp5 (charged multivesicular body protein 5)
- Chmp6 (charged multivesicular body protein 6)
- Chmp7 (charged multivesicular body protein 7)

Shown not to apply (3):
- Pdcd6ip (programmed cell death 6 interacting protein): involved in, ISO
- Cep55 (centrosomal protein 55): involved in, ISO
- Chmp3 : involved in, ISO

Further genes annotated to more specific terms (119):
- Actr6 (actin related protein 6)
- Aff2 (ALF transcription elongation factor 2)
- Agfg1 (ArfGAP with FG repeats 1)
- Ahctf1 (AT hook containing transcription factor 1)
- Akap8l (A-kinase anchoring protein 8 like)
- Ankle2 (ankyrin repeat and LEM domain containing 2)
- Atr (ATR checkpoint kinase)
- Banf1 (barrier to autointegration nuclear assembly factor 1)
- Baz2a (bromodomain adjacent to zinc finger domain, 2A)
- Bend3 (BEN domain containing 3)
- Brdt (bromodomain testis associated)
- Brox (BRO1 domain and CAAX motif containing)
- Ccdc188 (coiled-coil domain containing 188)
- Ccer1 (coiled-coil glutamate-rich protein 1)
- Cdk1 (cyclin-dependent kinase 1)
- Cdkn2a (cyclin-dependent kinase inhibitor 2A)
- Celf3 (CUGBP, Elav-like family member 3)
- Cfap61 (cilia and flagella associated protein 61)
- Chd5 (chromodomain helicase DNA binding protein 5)
- Chmp4bl1 (chromatin modifying protein 4B-like 1)
- Ctdnep1 (CTD nuclear envelope phosphatase 1)
- Daxx (death-domain associated protein)
- Dctn1 (dynactin subunit 1)
- Ddx11 (DEAD/H-box helicase 11)
- Des (desmin)
- Dmpk (DM1 protein kinase)
- Dmrtc2 (DMRT-like family C2)
- Dyrk3 (dual specificity tyrosine phosphorylation regulated kinase 3)
- Efcc1 (EF-hand and coiled-coil domain containing 1)
- Emd (emerin)
- Emg1 (EMG1 N1-specific pseudouridine methyltransferase)
- Epc1 (enhancer of polycomb 1)
- Ets1 (ETS proto-oncogene 1, transcription factor)
- Fshr (follicle stimulating hormone receptor)
- Fxr1 (FMR1 autosomal homolog 1)
- Gopc (golgi associated PDZ and coiled-coil motif containing)
- Gper1 (G protein-coupled estrogen receptor 1)
- H1f7 (H1.7 linker histone)
- H2bc1 (H2B clustered histone 1)
- Habp4 (hyaluronan binding protein 4)
- Hmgb2 (high mobility group box 2)
- Hmgb2l1 (high mobility group box 2-like 1)
- Hmgb2l2 (high mobility group box 2 like 2)
- Ift88 (intraflagellar transport 88)
- Kat5 (lysine acetyltransferase 5)
- Kdm3a (lysine demethylase 3A)
- Lmnb1 (lamin B1)
- Lmnb2 (lamin B2)
- Ndc1 (NDC1 transmembrane nucleoporin)
- Ndel1 (nudE neurodevelopment protein 1-like 1)
- Nectin2 (nectin cell adhesion molecule 2)
- Nemp1 (nuclear envelope integral membrane protein 1)
- Nolc1 (nucleolar and coiled-body phosphoprotein 1)
- Nup107 (nucleoporin 107)
- Nup133 (nucleoporin 133)
- Nup153 (nucleoporin 153)
- Nup155 (nucleoporin 155)
- Nup205 (nucleoporin 205)
- Nup35 (nucleoporin 35)
- Nup54 (nucleoporin 54)
- Nup93 (nucleoporin 93)
- Nup98 (nucleoporin 98 and 96 precursor)
- Padi4 (peptidyl arginine deiminase 4)
- Pafah1b1 (platelet-activating factor acetylhydrolase 1b, regulatory subunit 1)
- Parp11 (poly (ADP-ribose) polymerase family, member 11)
- Pes1 (pescadillo ribosomal biogenesis factor 1)
- Piwil1 (piwi-like RNA-mediated gene silencing 1)
- Pml (PML nuclear body scaffold)
- Polr1b (RNA polymerase I subunit B)
- Pom121 (POM121 transmembrane nucleoporin)
- Psme4 (proteasome activator subunit 4)
- Pygo1 (pygopus family PHD finger 1)
- Reep3 (receptor accessory protein 3)
- Reep4 (receptor accessory protein 4)
- Rnf8 (ring finger protein 8)
- Rps19 (ribosomal protein S19)
- Rrn3 (RNA polymerase I transcription factor RRN3)
- Rrp8 (ribosomal RNA processing 8)
- Rtn4 (reticulon 4)
- Seh1l (SEH1-like nucleoporin)
- Selenof (selenoprotein F)
- Serbp1 (Serpine1 mRNA binding protein 1)
- Sf1 (splicing factor 1)
- Sirt1 (sirtuin 1)
- Sirt2 (sirtuin 2)
- Slc71a1 (solute carrier family 71 member 1)
- Smarca5 (SNF2 related chromatin remodeling ATPase 5)
- Spast (spastin)
- Srpk2 (SRSF protein kinase 2)
- Sumo1 (small ubiquitin-like modifier 1)
- Sun1 (Sad1 and UNC84 domain containing 1)
- Sun2 (Sad1 and UNC84 domain containing 2)
- Suv39h1 (SUV39H1 histone lysine methyltransferase)
- Sycp1 (synaptonemal complex protein 1)
- Sycp3 (synaptonemal complex protein 3)
- Syne1 (spectrin repeat containing nuclear envelope protein 1)
- Tardbp (TAR DNA binding protein)
- Tbpl1 (TATA-box binding protein like 1)
- Tmem170a (transmembrane protein 170A)
- Tmem201 (transmembrane protein 201)
- Tmem43 (transmembrane protein 43)
- Tmf1 (TATA element modulatory factor 1)
- Tmpo (thymopoietin)
- Tnp1 (transition protein 1)
- Tnp2 (transition protein 2)
- Tor1a (torsin family 1, member A)
- Tor1aip1 (torsin 1A interacting protein 1)
- Tor1b (torsin family 1, member B)
- Tpr (translocated promoter region, nuclear basket protein)
- Tssk6 (testis-specific serine kinase 6)
- Ubtf (upstream binding transcription factor)
- Usp36 (ubiquitin specific peptidase 36)
- Usp50 (ubiquitin specific peptidase 50)
- Uspl1 (ubiquitin specific peptidase like 1)
- Vrk1 (VRK serine/threonine kinase 1)
- Wee2 (WEE2 oocyte meiosis inhibiting kinase)
- Wrap53 (WD repeat containing, antisense to TP53)
- Zfp354a (zinc finger protein 354A)
- Zpr1 (ZPR1 zinc finger)

Identifier: GO:0006997
Synonyms: nuclear organisation; nuclear organization
Parent terms: is a organelle organization
Child terms with annotated genes: nuclear envelope organization (49); nuclear pore organization (16); nucleolus organization (18); spermatid nucleus differentiation (33); spermatid nucleus elongation (6); nuclear body organization (17); female pronucleus assembly (1); nuclear matrix organization (3); nuclear pore localization (6)
